# TG(20:1(11Z)/20:5(5Z,8Z,11Z,14Z,17Z)/22:4(7Z,10Z,13Z,16Z))

Organism: Homo sapiens
Source: Harmonizome dataset HMDB Metabolites of Enzymes
Set type: metabolite
Association: protein-metabolite associations by manual literature curation
Measurement: association by literature curation

Genes (34):
APOA1, APOA4, APOA5, APOB, APOC3, APOE, CD36, CEL, CES1, CETP, CPT1A, CPT1B, CPT2, DGAT1, DGAT2, LIPA, LIPC, LIPE, LIPF, LIPG, LPL, MGLL, MOGAT1, MOGAT2, MOGAT3,
MTTP, P4HB, PLB1, PNLIP, PNLIPRP1, PNLIPRP2, PNPLA3, PNPLA4, SLC27A1

Link: http://www.hmdb.ca/metabolites/HMDB50804
